MAN2A1 (Homo sapiens): relations recorded in curated interaction databases

MAN2A1 interacts with BAGE2 (BioGRID) [PMID 33961781]; BRICD5 (BioGRID) [PMID 33961781]; C1QTNF7 (BioGRID) [PMID 33961781]; C1orf54 (BioGRID) [PMID 33961781]; CANX (BioGRID) [PMID 35271311]; CAPN1 (BioGRID) [PMID 26344197]; CD55 (BioGRID) [PMID 22939629]; CEACAM8 (BioGRID) [PMID 33961781]; CLEC12B (BioGRID) [PMID 33961781]; CNPY3 (BioGRID) [PMID 36966971]; ECEL1 (BioGRID) [PMID 33961781]; EDEM3 (BioGRID) [PMID 28366632]; ESR1 (IntAct/BioGRID) [PMID 31527615]; ESR2 (BioGRID) [PMID 29509190]; FIBIN (BioGRID) [PMID 33961781]; FLOT1 (BioGRID) [PMID 22939629]; FUT8 (IntAct/BioGRID) [PMID 28514442, 33961781]; GAA (BioGRID) [PMID 33961781]; GPIHBP1 (BioGRID) [PMID 33961781]; HLA-DQA1 (BioGRID) [PMID 33961781]; LCN6 (BioGRID) [PMID 33961781]; LLCFC1 (BioGRID) [PMID 33961781]; LYZL1 (BioGRID) [PMID 33961781]; LYZL2 (IntAct/BioGRID) [PMID 28514442]; MAX (BIND) [PMID 12808131].
MAN2A1 interacts with MGAT4C (IntAct/BioGRID) [PMID 28514442, 33961781]; MYC (BIND) [PMID 12808131]; NAAA (BioGRID) [PMID 26186194]; NUDT9 (BioGRID) [PMID 26344197]; PDGFRA (BioGRID) [PMID 33961781]; PLAUR (IntAct/BioGRID) [PMID 26186194, 28514442, 33961781]; PRG2 (BioGRID) [PMID 33961781]; PTCH1 (IntAct/BioGRID) [PMID 26186194, 28514442, 33961781]; PTPRK (BioGRID) [PMID 26186194]; RYBP (IntAct) [PMID 34316702]; SCGB2A1 (BioGRID) [PMID 33961781]; SCGB2A2 (IntAct/BioGRID) [PMID 28514442, 33961781]; SEC23B (BioGRID) [PMID 9472029]; SFTPC (BioGRID) [PMID 33961781]; ST14 (BioGRID) [PMID 33961781]; TGOLN2 (BioGRID) [PMID 35696571]; TMED9 (BioGRID) [PMID 9472029]; TMEM106B (BioGRID) [PMID 33545068]; TMPRSS4 (BioGRID) [PMID 34709727]; TRIM25 (BioGRID) [PMID 29117863]; TRIM67 (BioGRID) [PMID 36215168]; VIRMA (BioGRID) [PMID 29507755]; WDR5 (BioGRID) [PMID 33022573].